hemoglobin alpha binding (GO:0031721)
Homo sapiens, miEAA, GO Annotations indirect mature

microRNAs (2):
- hsa-miR-335-5p
- hsa-miR-92a-3p
